Relations of Homo sapiens FAM174A in MSigDB transcription factor motif sets, through Pathway Commons

FAM174A has its expression controlled by ATF2; ATF3; CREB1; ELK1; ETS1; FOXN1; GABPB1; JUN.